TO-901317
Homo sapiens, DGIdb

Targets (12):
- NR1H3 (nuclear receptor subfamily 1 group H member 3): agonist; DTC, GuideToPharmacology
- NFE2L2 (NFE2 like bZIP transcription factor 2): DTC
- PPARA (peroxisome proliferator activated receptor alpha): DTC
- ATXN2 (ataxin 2): DTC
- RXRA (retinoid X receptor alpha): DTC
- RORA (RAR related orphan receptor A): agonist; DTC, GuideToPharmacology
- TARDBP (TAR DNA binding protein): DTC
- NR3C1 (nuclear receptor subfamily 3 group C member 1): DTC
- NR1H4 (nuclear receptor subfamily 1 group H member 4): DTC
- AR (androgen receptor): DTC
- NR1H2 (nuclear receptor subfamily 1 group H member 2): agonist; DTC, GuideToPharmacology
- RORC (RAR related orphan receptor C): agonist; DTC, GuideToPharmacology
